Gene list: saga complex
Organism: Homo sapiens
Source: Harmonizome dataset GO Cellular Component Annotations 2015
Set type: cellular component
A SAGA-type histone acetyltransferase complex that contains Spt8 (in budding yeast) or a homolog thereof; additional polypeptides include Spt group, consisting of Spt7, Spt3, and Spt20/Ada5, which interact with the TATA-binding protein (TBP); the Ada group, consisting of Ada1, Ada2, Ada3, Ada4/Gcn5, and Ada5/Spt20, which is functionally linked to the nucleosomal HAT activity; Tra1, an ATM/PI-3 kinase-related protein that targets DNA-bound activators for recruitment to promoters; the TBP-associated factor (TAF) proteins, consisting of Taf5, Taf6, Taf9, Taf10, and Taf12, which mediate nucleosomal HAT activity and are thought to help recruit the basal transcription machinery. (Gene Ontology, GO_0000124)
Link: http://amigo.geneontology.org/amigo/term/GO:0000124

Genes (7):
- ATXN7L3 (ataxin 7 like 3)
- ENY2 (ENY2 transcription and export complex 2 subunit)
- SUPT20H (SPT20 homolog, SAGA complex component)
- SUPT20HL2 (SUPT20H like 2)
- SUPT3H (SPT3 homolog, SAGA and STAGA complex component)
- USP22 (ubiquitin specific peptidase 22)
- USP51 (ubiquitin specific peptidase 51)
